GO term: bacteriocin transport
Species: Pseudomonas aeruginosa PAO1
Database: Gene Ontology annotations
Description: The directed movement of a bacteriocin into, out of or within a cell, or between cells, by means of some agent such as a transporter or pore. Bacteriocins are a group of antibiotics produced by bacteria and are encoded by a group of naturally occurring plasmids, e.g. Col E1. Bacteriocins are toxic to bacteria closely related to the bacteriocin producing strain.
Identifier: GO:0043213
Parent terms: is a nitrogen compound transport
Aspect: biological process
Evidence codes: IBA biological aspect of ancestor; IEA electronic annotation

Genes annotated directly (5):
- exbB2 (transporter ExbB): involved in, IBA
- tolA (translocation protein TolA): involved in, IEA
- tolQ (translocation protein TolQ): involved in, IEA; IBA
- pfeA (ferric enterobactin receptor): involved in, IEA
- exbB1 (transporter ExbB): involved in, IBA
